# Banti's syndrome

Organism: Homo sapiens
Source: Enrichr library Rare Diseases AutoRIF ARCHS4 Predictions
Set type: genes associated with a disease
Resource: https://amp.pharm.mssm.edu/geneshot/

Genes (200):
FA2H, MOBP, XPNPEP2, CDHR2, TF, FAM168B, FBXO2, ANPEP, PTPA, SLC13A2, HDLBP, PAH, CLPTM1, PCK2, PLCB3, NDFIP2, SELENOP, ISY1-RAB43, PAQR6, AP3D1, TMEM63B, ENPEP, LRRC59, SLC38A3, ERMN,
CERCAM, CBR1, EFHD1, MOGS, SLC28A1, NR1H4, G6PC1, ABCA2, SLC39A5, SEC14L2, PLEKHH1, MGAT4B, DBNDD2, ORMDL3, TAOK2, KCNJ10, CAPNS1, NOMO2, PCYT2, SEPTIN9, P4HB, MINK1, ATRN, CPO, BOK,
ATP1A1, FOLH1, PRNP, F7, PKP4, MEP1A, MALL, SH3GLB2, PC, LASP1, PTGDS, LAD1, ACE2, SI, SDF4, PRAP1, MYO1B, CYP2C18, SORT1, LGALS3BP, GPR37, AGT, SLC2A2, TPPP, ITPK1,
SLC39A14, NOMO1, ZNF488, KIAA2013, BCL2L2, SBF1, LMTK1, SURF4, TMEM144, SLC10A2, RAPGEF5, CYP4F2, GLUD1, PCK1, APOC4-APOC2, GPRC5B, CHADL, SLC6A19, PLEKHB1, AMBP, AGPAT3, ADIPOR2, CERS2, EPS8L3, TUBB4A,
RTKN, GIPC1, KIF1C, GJB1, NFE2L1, EPS8L2, LYNX1, TMBIM1, KHK, GNB1, FMNL2, MAP6D1, NOP9, SLC5A9, CLUH, MAOA, TP53INP2, CREB3L3, MYO1A, NGEF, SEMA4G, ALDH4A1, DNAJC5, CES2, ALDOB,
AADAC, MTTP, NHSL3, SLC25A23, AMN, CDHR5, QDPR, APOH, OAT, SLC5A11, ITIH2, TMEM82, PRR18, PTPRK, CDK18, DNAJB2, DPEP1, DAB2IP, PEPD, TJP2, CTNND1, GBA3, PROC, SEC61A1, OPALIN,
MOGAT2, ITIH3, OTC, SERPIND1, ASGR2, ZDHHC5, CNP, CYP4F12, LHPP, EEIG1, EPB41L2, SEMA3B, SEPTIN4, VWA1, RRBP1, INF2, APOB, CARNS1, SERINC2, CDC42EP1, GNA11, MOG, SLC27A4, LGI3, TMEM235,
ARF3, C4A, TMEM151A, CEP170B, APOC3, SEPTIN8, NR1I2, ARHGEF16, CYP2J2, CLTB, ACTN4, FGF1, PLP1, MBP, SERPINF2, MYRF, HCN2, CLDND1, CDC42BPB, C1orf115, HAPLN2, C3, IGSF8, UGT2A3, RER1
